GO term: histone pre-mRNA 3'end processing complex
Species: Caenorhabditis elegans
Database: Gene Ontology annotations
Description: A ribonucleoprotein that binds to specific sites in, and is required for cleavage of, the 3'-end of histone pre-mRNAs. The complex contains the U7 snRNP and additional proteins, including the stem-loop binding protein (SLBP) and the exonuclease 3'hExo/Eri-1.
Identifier: GO:0071204
Synonyms: histone 3'end pre-mRNA complex
Parent terms: is a nuclear protein-containing complex; is a ribonucleoprotein complex
Aspect: cellular component
Evidence codes: IBA biological aspect of ancestor

Genes annotated directly (1):
- cdl-1 (Histone RNA hairpin-binding protein): part of, IBA
